Relations of Homo sapiens SNORA33 in curated interaction databases, through Pathway Commons

SNORA33 interacts with RNU6-1 (IntAct) [PMID 27184079]; SHMT2 (BioGRID) [PMID 22658674].